Organism: Homo sapiens
Source: Probes & Drugs

Targets (5):
- GAA (alpha glucosidase): biochemical pActivity 4.9
- MEN1 (menin 1): biochemical pActivity 4.85
- KMT2A (lysine methyltransferase 2A): biochemical pActivity 4.85
- RORC (RAR related orphan receptor C): biochemical pActivity 4.45
- ALDH1A1 (aldehyde dehydrogenase 1 family member A1): biochemical pActivity 6.3

Compound: PD230550
